cleft eyelid
Homo sapiens, Harmonizome dataset HPO Gene-Disease Associations

A short discontinuity of the margin of the lower or upper eyelid. (Human Phenotype Ontology, HP_0000625)

Link: http://compbio.charite.de/hpoweb/showterm?id=HP:0000625
Set type: phenotype
Association: gene-phenotype associations by mapping disease genes to disease phenotypes
Measurement: association by data aggregation

Genes (23):
- FREM1 (FRAS1 related extracellular matrix 1)
- CHD7 (chromodomain helicase DNA binding protein 7)
- GRIP1 (glutamate receptor interacting protein 1)
- DHODH (dihydroorotate dehydrogenase (quinone))
- POLR1D (RNA polymerase I and III subunit D)
- CCNQ (cyclin Q)
- TCOF1 (treacle ribosome biogenesis factor 1)
- FRAS1 (Fraser extracellular matrix complex subunit 1)
- FREM2 (FRAS1 related extracellular matrix 2)
- RNASEH2A (ribonuclease H2 subunit A)
- SEMA3E (semaphorin 3E)
- SF3B4 (splicing factor 3b subunit 4)
- POLR1C (RNA polymerase I and III subunit C)
- ADAR (adenosine deaminase RNA specific)
- KCTD1 (potassium channel tetramerization domain containing 1)
- SAMHD1 (SAM and HD domain containing deoxynucleoside triphosphate triphosphohydrolase 1)
- RIPK4 (receptor interacting serine/threonine kinase 4)
- ALX1 (ALX homeobox 1)
- RNASEH2C (ribonuclease H2 subunit C)
- IFIH1 (interferon induced with helicase C domain 1)
- TREX1 (three prime repair exonuclease 1)
- RNASEH2B (ribonuclease H2 subunit B)
- ESCO2 (establishment of sister chromatid cohesion N-acetyltransferase 2)
